mammillary body development
Canis lupus familiaris, Gene Ontology annotations

The progression of the mammillary body over time from its initial formation until its mature state. The mammillary body is a protrusion at the posterior end of the hypothalamus that contains hypothalamic nuclei.

Identifier: GO:0021767
Parent terms: is a animal gross anatomical part developmental process; part of diencephalon development; part of limbic system development
Child terms with annotated genes: mammillary axonal complex development (1)
Aspect: biological process
Evidence codes: IEA electronic annotation

Genes annotated directly (1):
- FOXB1 (forkhead box B1): involved in, IEA
